Organism: Dictyostelium discoideum
Source: Gene Ontology annotations
Aspect: molecular function
Evidence codes: IBA biological aspect of ancestor

Genes annotated directly (1):
- nit2 (nitrilase 2): enables, IBA

GO term: omega-amidase activity
Catalysis of the reaction: a monoamide of a dicarboxylic acid + H2O = a dicarboxylate + NH4+. Substrates include 2-oxosuccinamate and 2-oxoglutaramate, which get converted to oxaloacetate and 2-oxoglutarate, respectively.
Identifier: GO:0050152
Synonyms: w-amidase activity
Parent terms: is a hydrolase activity, acting on carbon-nitrogen (but not peptide) bonds, in linear amides
